# Adenocarcinoma

Organism: Homo sapiens
Source: miEAA, MNDR precursor

microRNAs (533):
hsa-let-7a-1, hsa-let-7a-2, hsa-let-7a-3, hsa-let-7b, hsa-let-7c, hsa-let-7d, hsa-let-7e, hsa-let-7f-1, hsa-let-7f-2, hsa-let-7g, hsa-let-7i, hsa-mir-1-1, hsa-mir-1-2, hsa-mir-100, hsa-mir-101-1, hsa-mir-101-2, hsa-mir-103a-1, hsa-mir-103a-2, hsa-mir-103b-1, hsa-mir-103b-2, hsa-mir-105-1, hsa-mir-105-2, hsa-mir-106a, hsa-mir-106b, hsa-mir-10a,
hsa-mir-10b, hsa-mir-1179, hsa-mir-1180, hsa-mir-1181, hsa-mir-1183, hsa-mir-1184-1, hsa-mir-1202, hsa-mir-1207, hsa-mir-122, hsa-mir-1224, hsa-mir-1227, hsa-mir-1228, hsa-mir-1229, hsa-mir-1231, hsa-mir-1233-1, hsa-mir-1233-2, hsa-mir-1234, hsa-mir-1236, hsa-mir-124-1, hsa-mir-124-2, hsa-mir-124-3, hsa-mir-1245a, hsa-mir-1245b, hsa-mir-1246, hsa-mir-1247,
hsa-mir-1249, hsa-mir-1256, hsa-mir-1258, hsa-mir-125a, hsa-mir-125b-1, hsa-mir-125b-2, hsa-mir-126, hsa-mir-1260a, hsa-mir-1266, hsa-mir-127, hsa-mir-1271, hsa-mir-1273c, hsa-mir-1275, hsa-mir-128-1, hsa-mir-128-2, hsa-mir-1285-1, hsa-mir-1285-2, hsa-mir-1286, hsa-mir-1287, hsa-mir-129-1, hsa-mir-129-2, hsa-mir-1290, hsa-mir-1293, hsa-mir-1296, hsa-mir-1297,
hsa-mir-1299, hsa-mir-1301, hsa-mir-1302-1, hsa-mir-1302-2, hsa-mir-1302-3, hsa-mir-1302-4, hsa-mir-1302-5, hsa-mir-1302-6, hsa-mir-1302-7, hsa-mir-1302-8, hsa-mir-1303, hsa-mir-1305, hsa-mir-130a, hsa-mir-130b, hsa-mir-132, hsa-mir-1322, hsa-mir-1323, hsa-mir-133a-1, hsa-mir-133a-2, hsa-mir-134, hsa-mir-135a-1, hsa-mir-135a-2, hsa-mir-135b, hsa-mir-136, hsa-mir-138-1,
hsa-mir-138-2, hsa-mir-139, hsa-mir-140, hsa-mir-141, hsa-mir-142, hsa-mir-143, hsa-mir-144, hsa-mir-145, hsa-mir-1469, hsa-mir-146a, hsa-mir-146b, hsa-mir-1471, hsa-mir-147a, hsa-mir-148a, hsa-mir-148b, hsa-mir-149, hsa-mir-150, hsa-mir-151a, hsa-mir-151b, hsa-mir-152, hsa-mir-153-1, hsa-mir-153-2, hsa-mir-154, hsa-mir-155, hsa-mir-15a,
hsa-mir-15b, hsa-mir-16-1, hsa-mir-16-2, hsa-mir-17, hsa-mir-181a-1, hsa-mir-181a-2, hsa-mir-181b-1, hsa-mir-181b-2, hsa-mir-181c, hsa-mir-181d, hsa-mir-182, hsa-mir-1827, hsa-mir-183, hsa-mir-184, hsa-mir-185, hsa-mir-186, hsa-mir-187, hsa-mir-188, hsa-mir-18a, hsa-mir-18b, hsa-mir-1909, hsa-mir-190a, hsa-mir-190b, hsa-mir-191, hsa-mir-1915,
hsa-mir-192, hsa-mir-193a, hsa-mir-193b, hsa-mir-194-1, hsa-mir-194-2, hsa-mir-195, hsa-mir-196a-1, hsa-mir-196b, hsa-mir-197, hsa-mir-1972-1, hsa-mir-199a-1, hsa-mir-199a-2, hsa-mir-199b, hsa-mir-19a, hsa-mir-19b-1, hsa-mir-19b-2, hsa-mir-200a, hsa-mir-200b, hsa-mir-200c, hsa-mir-202, hsa-mir-203a, hsa-mir-204, hsa-mir-205, hsa-mir-208a, hsa-mir-208b,
hsa-mir-20a, hsa-mir-20b, hsa-mir-21, hsa-mir-210, hsa-mir-211, hsa-mir-2110, hsa-mir-212, hsa-mir-214, hsa-mir-215, hsa-mir-216a, hsa-mir-216b, hsa-mir-217, hsa-mir-218-1, hsa-mir-218-2, hsa-mir-22, hsa-mir-221, hsa-mir-222, hsa-mir-223, hsa-mir-224, hsa-mir-2355, hsa-mir-23a, hsa-mir-23b, hsa-mir-24-1, hsa-mir-24-2, hsa-mir-25,
hsa-mir-26a-1, hsa-mir-26a-2, hsa-mir-26b, hsa-mir-27a, hsa-mir-27b, hsa-mir-28, hsa-mir-2861, hsa-mir-296, hsa-mir-297, hsa-mir-299, hsa-mir-29a, hsa-mir-29b-1, hsa-mir-29b-2, hsa-mir-29c, hsa-mir-300, hsa-mir-301a, hsa-mir-301b, hsa-mir-302a, hsa-mir-302b, hsa-mir-302c, hsa-mir-302d, hsa-mir-302e, hsa-mir-302f, hsa-mir-30a, hsa-mir-30b,
hsa-mir-30c-1, hsa-mir-30c-2, hsa-mir-30d, hsa-mir-30e, hsa-mir-31, hsa-mir-3130-1, hsa-mir-3130-2, hsa-mir-3148, hsa-mir-3151, hsa-mir-3179-1, hsa-mir-3179-2, hsa-mir-3179-3, hsa-mir-3186, hsa-mir-3196, hsa-mir-32, hsa-mir-320a, hsa-mir-320b-1, hsa-mir-320b-2, hsa-mir-320c-1, hsa-mir-320c-2, hsa-mir-320d-1, hsa-mir-320d-2, hsa-mir-320e, hsa-mir-323a, hsa-mir-323b,
hsa-mir-324, hsa-mir-325, hsa-mir-328, hsa-mir-329-1, hsa-mir-329-2, hsa-mir-330, hsa-mir-331, hsa-mir-335, hsa-mir-337, hsa-mir-338, hsa-mir-339, hsa-mir-33a, hsa-mir-33b, hsa-mir-340, hsa-mir-342, hsa-mir-345, hsa-mir-346, hsa-mir-34a, hsa-mir-34b, hsa-mir-34c, hsa-mir-361, hsa-mir-362, hsa-mir-363, hsa-mir-365a, hsa-mir-365b,
hsa-mir-367, hsa-mir-369, hsa-mir-370, hsa-mir-371a, hsa-mir-372, hsa-mir-373, hsa-mir-374a, hsa-mir-374b, hsa-mir-376a-1, hsa-mir-376a-2, hsa-mir-376b, hsa-mir-376c, hsa-mir-377, hsa-mir-378a, hsa-mir-378b, hsa-mir-378c, hsa-mir-378d-1, hsa-mir-378d-2, hsa-mir-378e, hsa-mir-378f, hsa-mir-378g, hsa-mir-378h, hsa-mir-378i, hsa-mir-379, hsa-mir-381,
hsa-mir-382, hsa-mir-383, hsa-mir-384, hsa-mir-3940, hsa-mir-409, hsa-mir-410, hsa-mir-411, hsa-mir-421, hsa-mir-422a, hsa-mir-423, hsa-mir-424, hsa-mir-425, hsa-mir-4257, hsa-mir-429, hsa-mir-4306, hsa-mir-431, hsa-mir-432, hsa-mir-433, hsa-mir-448, hsa-mir-449a, hsa-mir-449b, hsa-mir-449c, hsa-mir-450a-1, hsa-mir-450a-2, hsa-mir-450b,
hsa-mir-451a, hsa-mir-451b, hsa-mir-452, hsa-mir-454, hsa-mir-455, hsa-mir-483, hsa-mir-484, hsa-mir-485, hsa-mir-486-1, hsa-mir-487a, hsa-mir-487b, hsa-mir-488, hsa-mir-489, hsa-mir-490, hsa-mir-491, hsa-mir-493, hsa-mir-494, hsa-mir-495, hsa-mir-497, hsa-mir-498, hsa-mir-499a, hsa-mir-499b, hsa-mir-500a, hsa-mir-500b, hsa-mir-501,
hsa-mir-502, hsa-mir-503, hsa-mir-504, hsa-mir-505, hsa-mir-506, hsa-mir-507, hsa-mir-508, hsa-mir-509-1, hsa-mir-509-2, hsa-mir-509-3, hsa-mir-510, hsa-mir-511, hsa-mir-512-1, hsa-mir-512-2, hsa-mir-513a-1, hsa-mir-513a-2, hsa-mir-513b, hsa-mir-513c, hsa-mir-514a-1, hsa-mir-514a-2, hsa-mir-514a-3, hsa-mir-515-1, hsa-mir-515-2, hsa-mir-516a-1, hsa-mir-516a-2,
hsa-mir-516b-1, hsa-mir-516b-2, hsa-mir-517a, hsa-mir-517c, hsa-mir-518a-1, hsa-mir-518a-2, hsa-mir-518b, hsa-mir-518c, hsa-mir-518e, hsa-mir-518f, hsa-mir-519a-1, hsa-mir-519a-2, hsa-mir-519b, hsa-mir-519c, hsa-mir-519d, hsa-mir-519e, hsa-mir-520a, hsa-mir-520b, hsa-mir-520c, hsa-mir-520d, hsa-mir-520e, hsa-mir-520f, hsa-mir-520g, hsa-mir-520h, hsa-mir-521-1,
hsa-mir-521-2, hsa-mir-522, hsa-mir-523, hsa-mir-524, hsa-mir-525, hsa-mir-526a-1, hsa-mir-526a-2, hsa-mir-526b, hsa-mir-527, hsa-mir-532, hsa-mir-539, hsa-mir-542, hsa-mir-544b, hsa-mir-545, hsa-mir-548a-1, hsa-mir-548a-2, hsa-mir-548a-3, hsa-mir-548b, hsa-mir-548c, hsa-mir-548d-1, hsa-mir-548d-2, hsa-mir-550a-1, hsa-mir-550a-2, hsa-mir-550a-3, hsa-mir-550b-1,
hsa-mir-550b-2, hsa-mir-551a, hsa-mir-552, hsa-mir-557, hsa-mir-561, hsa-mir-564, hsa-mir-567, hsa-mir-569, hsa-mir-570, hsa-mir-571, hsa-mir-572, hsa-mir-574, hsa-mir-575, hsa-mir-577, hsa-mir-582, hsa-mir-583, hsa-mir-584, hsa-mir-589, hsa-mir-590, hsa-mir-591, hsa-mir-592, hsa-mir-593, hsa-mir-596, hsa-mir-598, hsa-mir-599,
hsa-mir-600, hsa-mir-601, hsa-mir-602, hsa-mir-603, hsa-mir-605, hsa-mir-610, hsa-mir-611, hsa-mir-612, hsa-mir-614, hsa-mir-615, hsa-mir-616, hsa-mir-617, hsa-mir-619, hsa-mir-621, hsa-mir-622, hsa-mir-624, hsa-mir-625, hsa-mir-627, hsa-mir-628, hsa-mir-629, hsa-mir-630, hsa-mir-632, hsa-mir-633, hsa-mir-635, hsa-mir-636,
hsa-mir-637, hsa-mir-638, hsa-mir-640, hsa-mir-641, hsa-mir-642a, hsa-mir-642b, hsa-mir-646, hsa-mir-652, hsa-mir-654, hsa-mir-655, hsa-mir-657, hsa-mir-658, hsa-mir-659, hsa-mir-660, hsa-mir-661, hsa-mir-662, hsa-mir-663a, hsa-mir-663b, hsa-mir-664a, hsa-mir-668, hsa-mir-671, hsa-mir-675, hsa-mir-7-1, hsa-mir-7-2, hsa-mir-7-3,
hsa-mir-708, hsa-mir-711, hsa-mir-718, hsa-mir-744, hsa-mir-758, hsa-mir-760, hsa-mir-766, hsa-mir-767, hsa-mir-769, hsa-mir-873, hsa-mir-874, hsa-mir-885, hsa-mir-9-1, hsa-mir-9-2, hsa-mir-9-3, hsa-mir-922, hsa-mir-92a-1, hsa-mir-92a-2, hsa-mir-92b, hsa-mir-93, hsa-mir-933, hsa-mir-935, hsa-mir-938, hsa-mir-941-1, hsa-mir-941-3,
hsa-mir-941-4, hsa-mir-942, hsa-mir-944, hsa-mir-95, hsa-mir-96, hsa-mir-98, hsa-mir-99a, hsa-mir-99b
